# gga-miR-133c-3p

Organism: Gallus gallus
Source: miRDB v6.0
Method: targets predicted by MirTarget, scored from 50 to 100; a score above 80 is most likely real

Predicted targets, score 80 to 90 (37):
PGM2 PRRX1 ANKRD44 RTN4RL1 HS2ST1 MFSD13A DNM1L CNN2 CACUL1 HMG20B ACLY CELF6 MLLT1 CLTA CELF4 PI4K2B AK4 SMARCD1 DDR2L GPR85 RMDN3 ULK2 FBXO18 NXPH2 ASH1L
LOC101747338 SLC6A1 MAML1 ARHGDIA OSBPL8 KCNQ2 PTMS RUFY1 GRM5 VAPB PRELID3B GOLIM4

Predicted targets, score 90 to 100 (39):
AKAP9, ANKRD12, BCL2L1, CORO1C, CTBP2, CYB5B, DDX3X, DOLPP1, ERN1, FAM117B, FBXL12, GAPVD1, GDNF, GNB1, GOPC, HELZ2, JADE2, JMJD8, LHFPL6, LIMK2, LOC424740, MECOM, MYH9, MYO9B, PDE7B,
PFN2, PIK3C2A, PPP2CA, PPP2CB, PPP4R3A, PPP4R3B, PREX1, PTBP2, RBMXL1, SEC24A, SEC61B, SLC35C2, SPPL3, VAT1

Transcript models since retired from RefSeq, score 80 or more (39):
- XM_004943504
- XM_004947099
- XM_004947100
- XM_004947102
- XM_015277531
- XM_015277532
- XM_015278687
- XM_015278728
- XM_015278775
- XM_015278844
- XM_015278895
- XM_015279063
- XM_015279789
- XM_015279794
- XM_015279796
- XM_015283532
- XM_015283583
- XM_015283696
- XM_015291093
- XM_015293465
- XM_015296320
- XM_015296635
- XM_015296636
- XM_015296637
- XM_015296639
- XM_015297658
- XM_015297659
- XM_015298713
- XM_015300061
- XM_015300062
- XM_015300064
- XM_015300066
- XM_015300067
- XM_015300068
- XM_015300069
- XM_015300070
- XM_015301124
- XM_420845
- XM_424482
